Organism: Mus musculus
Source: Mouse Genome Informatics, Mammalian Phenotype annotations of single-gene genotypes

Genes whose perturbation gives this phenotype (6):
- Fbln1 (fibulin 1): Fbln1<Gt(XST011)Byg>/Fbln1<Gt(XST011)Byg> PMID:18538758
- Thra (thyroid hormone receptor alpha): Thra<tm1Jas>/Thra<tm1Jas> PMID:9927422
- Ece1 (endothelin converting enzyme 1): Ece1<tm1Reh>/Ece1<tm1Reh> PMID:9449665
- Eya1 (EYA transcriptional coactivator and phosphatase 1): Eya1<tm1Rilm>/Eya1<tm1Rilm> PMID:12070080
- Chtop (chromatin target of PRMT1): Chtop<tm1a(EUCOMM)Wtsi>/Chtop<tm1a(EUCOMM)Wtsi>
- Chrd (chordin): Chrd<tm1Emdr>/Chrd<tm1Emdr> PMID:12810603

Phenotype: thyroid gland hypoplasia
decrease in the number of normal cells in normal arrangement in the thyroid gland, typically resulting in decreased size
Identifier: MP:0003499
Synonyms: hypoplastic thyroid gland; thyroid hypoplasia
Parent terms: is a small thyroid gland
